Organism: Schizosaccharomyces pombe
Source: PomBase single-locus phenotype annotations

Genes whose perturbation gives this phenotype (1):
- erd2 (HDEL receptor): erd2delta (deletion, cell growth assay) PMID:38360270

Phenotype: sensitive to trolox
A phenotype observed in the vegetative growth phase of the life cycle in which cells show increased sensitivity to Trolox (antioxidant). Cells stop growing (and may die) at a concentration of Trolox that allows wild type cells to grow.
Identifier: FYPO:0008194
Parent terms: is a increased sensitivity to chemical during vegetative growth
